Gene set: Breast MCF-7 BTO:0000093 MDAMB453 R1-2
Species: Homo sapiens
Database: Enrichr library ProteomicsDB 2020
Set type: proteins with high abundance in a cell line or tissue by mass spectrometry
Resource: https://www.proteomicsdb.org/

Genes (295):
ABAT, ABCG1, ABCG2, ABRACL, ACAT2, ACP3, ADAT1, ADCK1, ADISSP, ADSS1, AGPAT4, AHCY, AHDC1, AKR7A3, ALDH4A1, ALDH6A1, ALDH7A1, ANXA9, AP1M2, AP3S2, APRT, ARHGAP39, ARMC5, ARRDC1, ASF1B,
ATP5F1B, ATP5MF, ATP5MG, ATP6V0D2, AZGP1, BARD1, BCAS1, BCAS3, BCCIP, BCOR, BDH1, BID, BLVRB, CA12, CALML5, CAMLG, CAND1, CASZ1, CBFA2T2, CCND1, CCT2, CD59, CD63, CDC25B, CEP85,
CKB, CKMT1B, CLDN3, CLIC3, CLNS1A, CMBL, COMT, COPS5, CORO1B, CSE1L, CSPP1, CYB561D2, DBI, DCTPP1, DCXR, DDT, DGCR8, DNAH10, DPP8, EEF1A2, EEF1B2, EEF1D, EEF1G, EEF2, EIF2S3,
EIF4A3, EIF6, ELAPOR1, ELAVL1, ELOVL7, EPC1, EPHX1, EPPK1, ERGIC1, ERP29, ESPN, EVI5, FAAP100, FAM50A, FASN, FBP2, FBXO11, FCER1G, FOXA1, FOXRED2, G6PD, GALNT6, GALNT7, GAPDH, GDI2,
GET3, GIPC2, GLRX2, GLRX5, GNPNAT1, GOLGA1, GOT1, GPD1L, GPI, GPRC5C, GRAMD4, GSTT1, GTF2IRD1, HID1, HIKESHI, HMGB2, HNRNPC, HNRNPH1, HNRNPK, HOMER2, HOOK2, HS1BP3, HSD17B10, HSP90AA5P, HYOU1,
INPP4B, INTS5, IRF2BPL, ISOC1, ITGB8, ITM2B, KDM6A, KRT19, KRT79, KRT80, LACTB2, LARP6, LATS1, LGALS8, LIN7C, LMTK2, LPIN1, LSM3, LYST, MANSC1, MARCHF6, MCTS1, MED26, MIF, MLPH,
MRPL13, MRPS16, MST1R, NAXE, NDEL1, NDFIP1, NDUFA6, NHERF1, NHERF2, NISCH, NOCT, NOTCH3, NPM1, NUDT14, OLA1, OSBPL5, PABPN1, PATZ1, PCBD2, PCBP2, PDPK1, PGM3, PHF12, PHF21A, PHGDH,
PHKG2, PICK1, PIGK, PKMYT1, PLXNA2, PNP, POLI, POP4, PPA2, PPP1CA, PPP2R5C, PPP4R3A, PRDX2, PRMT3, PRMT6, PRODH, PRSS3, PSMA2, PSMA3, PSMB3, PSMB6, PSMC6, PTBP1, PTGES3, PURA,
RAB1B, RAB7A, RALB, RAP2C, RAVER1, RBM4B, REST, RGL2, RPL11, RPL15, RPL22, RPL7, RPLP0, RPLP1, RPS10, RPS16, RPS20, RPS24, RPS25, RPS6KB1, RPS9, RTN3, S100A14, S100A16, SASS6,
SDSL, SENP6, SEPHS2, SGPL1, SHPRH, SIK2, SKA3, SLC25A5, SLC35E1, SLC44A2, SLC7A8, SNRPD3, SNX14, SNX24, SORD, SPINT1, SREBF2, SRM, SRSF5, STARD13, STUB1, SULF2, SURF2, SUSD2, SYNJ2BP,
SYTL2, TARDBP, TBX3, TCHH, TFAP2C, TFRC, TGM3, TLR7, TMEM181, TNRC18, TNRC6C, TOMM22, TPBG, TPCN1, TRERF1, TRIM3, TRIM33, TRPM4, TRPS1, TSPYL2, TTC21B, TTC28, TUBAL3, TUBB, TUBB4A,
TUBB4B, TXNDC12, U2AF2, UBAC1, UBE2V1, UQCRC2, USP40, VAC14, VANGL1, VPS37C, VPS39, VPS45, XRCC6, XYLB, ZBTB2, ZDHHC3, ZEB1, ZHX1, ZHX2, ZNF629
